Organism: Homo sapiens
Source: Gene Ontology annotations
Aspect: biological process
Evidence codes: IEA electronic annotation

Genes annotated directly (1):
- DNM1L (dynamin 1L): involved in, IEA

Further genes annotated to more specific terms (77):
- PPARA (peroxisome proliferator activated receptor alpha)
- PFKFB2 (6-phosphofructo-2-kinase/fructose-2,6-biphosphatase 2)
- ADCY10 (adenylate cyclase 10)
- MAP2K1 (mitogen-activated protein kinase kinase 1)
- HDAC4 (histone deacetylase 4)
- FIS1 (fission, mitochondrial 1)
- SLC2A6 (solute carrier family 2 member 6)
- UCHL1 (ubiquitin C-terminal hydrolase L1)
- NDUFC2 (NADH:ubiquinone oxidoreductase subunit C2)
- ATP5IF1 (ATP synthase inhibitory factor subunit 1)
- PINK1 (PTEN induced kinase 1)
- H19 (H19 imprinted maternally expressed transcript)
- ARL2 (ARF like GTPase 2)
- HNF1A (HNF1 homeobox A)
- GAPDHS (glyceraldehyde-3-phosphate dehydrogenase, spermatogenic)
- PFKFB4 (6-phosphofructo-2-kinase/fructose-2,6-biphosphatase 4)
- MTOR (mechanistic target of rapamycin kinase)
- HIF1A (hypoxia inducible factor 1 subunit alpha)
- GIT1 (GIT ArfGAP 1)
- STING1 (stimulator of interferon response cGAMP interactor 1)
- BEND3 (BEN domain containing 3)
- PRKAG2 (protein kinase AMP-activated non-catalytic subunit gamma 2)
- JMJD8 (jumonji domain containing 8)
- MLXIPL (MLX interacting protein like)
- PRKAG3 (protein kinase AMP-activated non-catalytic subunit gamma 3)
- APP (amyloid beta precursor protein)
- FLCN (folliculin)
- PRKAA2 (protein kinase AMP-activated catalytic subunit alpha 2)
- VCP (valosin containing protein)
- ATPSCKMT (ATP synthase c subunit lysine N-methyltransferase)
- SRC (SRC proto-oncogene, non-receptor tyrosine kinase)
- PSEN1 (presenilin 1)
- IL4 (interleukin 4)
- PRKN (parkin RBR E3 ubiquitin protein ligase)
- SIRT6 (sirtuin 6)
- ACTN3 (actinin alpha 3)
- PRKACA (protein kinase cAMP-activated catalytic subunit alpha)
- TAFAZZIN (tafazzin, phospholipid-lysophospholipid transacylase)
- OGT (O-linked N-acetylglucosamine (GlcNAc) transferase)
- PFKFB3 (6-phosphofructo-2-kinase/fructose-2,6-biphosphatase 3)
- TREM2 (triggering receptor expressed on myeloid cells 2)
- NUPR1 (nuclear protein 1, transcriptional regulator)
- GCKR (glucokinase regulator)
- SPHK2 (sphingosine kinase 2)
- IFNG (interferon gamma)
- RPTOR (regulatory associated protein of MTOR complex 1)
- PRKAG1 (protein kinase AMP-activated non-catalytic subunit gamma 1)
- ZBTB7A (zinc finger and BTB domain containing 7A)
- IGF1 (insulin like growth factor 1)
- ANTKMT (adenine nucleotide translocase lysine methyltransferase)
- PRKAA1 (protein kinase AMP-activated catalytic subunit alpha 1)
- MLST8 (MTOR associated protein MLST8)
- GCK (glucokinase)
- ZBTB20 (zinc finger and BTB domain containing 20)
- NCOR1 (nuclear receptor corepressor 1)
- ENO1 (enolase 1)
- FBP1 (fructose-bisphosphatase 1)
- PPP2CA (protein phosphatase 2 catalytic subunit alpha)
- TIGAR (TP53 induced glycolysis regulatory phosphatase)
- TMSB4X (thymosin beta 4 X-linked)
- TRIM63 (tripartite motif containing 63)
- DNAJC30 (DnaJ heat shock protein family (Hsp40) member C30)
- PRXL2C (peroxiredoxin like 2C)
- INSR (insulin receptor)
- PID1 (phosphotyrosine interaction domain containing 1)
- P2RX7 (purinergic receptor P2X 7)
- EP300 (EP300 lysine acetyltransferase)
- CBFA2T3 (CBFA2/RUNX1 partner transcriptional co-repressor 3)
- TSPO (translocator protein)
- EIF6 (eukaryotic translation initiation factor 6)
- SLC4A4 (solute carrier family 4 member 4)
- INS (insulin)
- STAT3 (signal transducer and activator of transcription 3)
- MIR675 (microRNA 675)
- ARNT (aryl hydrocarbon receptor nuclear translocator)
- PFKFB1 (6-phosphofructo-2-kinase/fructose-2,6-biphosphatase 1)
- PARP1 (poly(ADP-ribose) polymerase 1)

GO term: regulation of ATP metabolic process
Any process that modulates the frequency, rate or extent of ATP metabolic process.
Identifier: GO:1903578
Synonyms: regulation of ATP metabolism
Parent terms: is a regulation of purine nucleotide metabolic process
Regulates: regulates ATP metabolic process
Child terms with annotated genes: regulation of glycolytic process (52); negative regulation of ATP metabolic process (23); positive regulation of ATP metabolic process (41); regulation of ATP biosynthetic process (23)
